Organism: Danio rerio
Source: Gene Ontology annotations
Aspect: cellular component
Evidence codes: IBA biological aspect of ancestor; IEA electronic annotation; ISS sequence or structural similarity

Genes annotated directly (7):
- pnkp (polynucleotide kinase 3'-phosphatase): located in, IEA
- polh (polymerase (DNA directed), eta): is active in, IBA | located in, IEA
- rnf168 (ring finger protein 168): is active in, IBA | located in, ISS
- rnf169 (ring finger protein 169): is active in, IBA | located in, ISS
- rnf8 (ring finger protein 8, E3 ubiquitin protein ligase): is active in, IBA | located in, ISS
- sirt7 (sirtuin 7): located in, IEA
- tp53bp1 (tumor protein p53 binding protein, 1): is active in, IBA | located in, IEA

Genes annotated directly: located in, ISS (7):
- actr2a (actin related protein 2a)
- actr2b (actin related protein 2b)
- samhd1a (SAM domain and HD domain 1a)
- smarcad1a (SNF2 related chromatin remodeling ATPase with DExD box 1a)
- smarcad1b (SNF2 related chromatin remodeling ATPase with DExD box 1b)
- ufl1 (UFM1-specific ligase 1)
- vcp (valosin containing protein)

Genes annotated directly: is active in, ISS (4):
chd1l, nbn, nhej1, tonsl

Genes annotated directly: is active in, IBA (8):
- aplf (aprataxin and PNKP like factor)
- cgasa (cyclic GMP-AMP synthase a)
- mdc1 (mediator of DNA damage checkpoint 1)
- mre11a (MRE11 homolog A, double strand break repair nuclease)
- rad17 (RAD17 checkpoint clamp loader component)
- shld2 (shieldin complex subunit 2)
- si:dkey-119f1.1 (si:dkey-119f1.1)
- uimc1 (ubiquitin interaction motif containing 1)

GO term: site of double-strand break
A region of a chromosome at which a DNA double-strand break has occurred. DNA damage signaling and repair proteins accumulate at the lesion to respond to the damage and repair the DNA to form a continuous DNA helix.
Identifier: GO:0035861
Synonyms: site of DSB
Parent terms: is a site of DNA damage
